GO term: regulation of membrane potential
Species: Escherichia coli K-12
Database: Gene Ontology annotations
Description: Any process that modulates the establishment or extent of a membrane potential, the electric potential existing across any membrane arising from charges in the membrane itself and from the charges present in the media on either side of the membrane.
Identifier: GO:0042391
Parent terms: is a regulation of biological quality
Aspect: biological process
Evidence codes: IMP mutant phenotype

Genes annotated directly (1):
- trhA (transmembrane homeostasis protein A): involved in, IMP PMID:35285724
